GO term: resolution of mitotic recombination intermediates
Species: Rattus norvegicus
Database: Gene Ontology annotations
Description: The cleavage and rejoining of intermediates, mitotic recombination to produce two intact molecules in which genetic material has been exchanged.
Identifier: GO:0071140
Parent terms: is a resolution of DNA recombination intermediates; part of mitotic recombination
Aspect: biological process
Evidence codes: IBA biological aspect of ancestor; IEA electronic annotation; ISO sequence orthology

Genes annotated directly (4):
- Xrcc3 (X-ray repair cross complementing 3): involved in, IBA; IEA; ISO
- Gen1 (GEN1 structure-specific endonuclease): involved in, ISO
- Eme1 (essential meiotic structure-specific endonuclease 1): involved in, IEA; ISO
- Mus81 (MUS81 structure-specific endonuclease subunit): involved in, IEA; ISO

Shown not to apply (1):
- Eme2 (essential meiotic structure-specific endonuclease subunit 2): involved in, ISO
